breast angiosarcoma
Caenorhabditis elegans, Alliance of Genome Resources disease annotations

An angiosarcoma and sarcoma of breast and vascular neoplasm of breast that is located in the cells that line the blood vessels within the breast or underarm area.

Identifier: DOID:4511
Synonyms: angiosarcoma of the breast; hemangiosarcoma of the breast
Parent terms: is a angiosarcoma; is a breast sarcoma
Evidence codes: IEA electronic annotation

Associated genes (5):
- age-1 (Phosphatidylinositol 3-kinase age-1): implicated via orthology, IEA based on PIK3CA (Hsa)
- dep-1 (Receptor-type tyrosine-protein phosphatase dep-1): implicated via orthology, IEA based on PTPRB (Hsa)
- ver-1 (Protein ver-1): implicated via orthology, IEA based on KDR (Hsa)
- ver-3 (Tyrosine-protein kinase receptor ver-3): implicated via orthology, IEA based on KDR (Hsa)
- ver-4 (Tyrosine-protein kinase receptor ver-4): implicated via orthology, IEA based on KDR (Hsa)
